Organism: Homo sapiens
Source: Harmonizome
Statements describing functions of genes distilled from biomedical publications

f508del: CFTR, HSPB1, PTX3
wnt3aactivated: FZD2, ROR2
gainof: CTNNB1, CXCL8, IKBKB, MIR200C
c5b6: C5, C6
cerclage: CRP, TNF
r235w: RAG1, RAG2
rs8034191: CHRNA5, HYKK
frg: FARP2, FGFR1
tumourinduced: CAV1, FAS
catelmanzke: BPNT2, TGDS
detoxified: GSTT1, IL10
hnrnpc1c2: HNRNPC, TP53, XIAP
snailinduced: MARVELD3, SNAI1
cyp19tttan: AR, CYP19A1
cby: TCIM, CBY1, CTNNB1, KRAS, ODF2
electrophysiologically: NEFL, SCN3B
suppressions: KLF4, MIR15A
dnademethylating: KIR2DL1, KIR2DL2, KIR2DL3, SLC28A1
hifinduced: ESRRA, ESRRB, ESRRG
lpin2: LPIN1, LPIN2, LPIN3
  lipin 2. Mouse studies suggest that this gene functions during normal adipose tissue development and may play a role in human triglyceride metabolism. This gene represents a candidate gene for human lipodystrophy, characterized by loss of body fat, fatty liver, hypertriglyceridemia, and insulin resistance. [provided by RefSeq, Jul 2008] (NCBI Entrez Gene Database, 9663)
fxrinduced: CYP7A1, FGF19, NR1H4
tlymphocyteassociated: CTLA4, TP53
ha5: KRT35, RELA
efbxw7: FBXW7, PIK3CA, TP53
pdgfbdependent: BCL2, PDGFB
micall1mediated: EHD1, MICALL1, SRC
colombians: STAT4, TRAF1
rpaindependent: ATR, ATRIP
enhancee: MDM2, PA2G4
p300histone: H3-3A, HDAC1, KAT2B

Collection: GeneRIF Biological Term Annotations
